Organism: Homo sapiens
Source: Harmonizome dataset GeneSigDB Published Gene Signatures
Set type: PubMedID
Association: gene-PubMedID associations by PubMedID of publication reporting gene signature
Measurement: association by data aggregation

Genes (154):
ABI1, ACADVL, ACOT2, ACTN4, AGFG1, AKR1C4, ALAS1, AMPD2, ANAPC13, ANKHD1-EIF4EBP3, ANPEP, AP1B1, AP3B1, ARF4, ARHGEF12, ARPC5, ASCC2, ASCL1, ASH2L, ATP6V1G1, BAG1, BAG5, BIRC2, BZW1, CAB39,
CAP1, CAPZA1, CAV2, CCS, CERS2, CLTA, CMTM6, CSE1L, CTBP2, CYFIP1, DAPK1, DCAF6, DEK, DHDDS, DKC1, DSP, DSTN, EEF1A1, EEF1D, ENOSF1, FAP, FBL, FBXW11, FGG, FLII,
GALE, GCA, GLO1, GNG10, GNL3, GOLGA4, GRM8, GTF2A2, HEXA, HIKESHI, HNRNPA2B1, HNRNPK, HSP90B1, IARS1, ID2, IDH2, ITGA2, ITGA6, ITM2C, ITPRID2, JAK1, KIF2C, KRT8, LARP1, LEMD3,
MAN1B1, MARCKS, MARK2, MDH1, METTL9, MKNK2, MMP12, MMP19, MORF4L2, MRPL3, MYG1, NAA20, PCBP1, PGLYRP1, PICALM, PKM, PLEKHG1, PLOD1, PPP1CC, PPP1R8, PPT1, PRKDC, PRKRA, PTBP3, PTMS,
PTPA, PUM2, PYGB, RAB14, RAB27B, RAD23B, RALA, RBM15B, RELA, RNF7, RNPS1, RPL14, RPL9, RPS4X, RSL24D1, SACM1L, SAP18, SDCBP, SDCCAG8, SH3BGRL, SHC2, SLC11A2, SLC4A4, SNX2, SPCS1,
SRR, STAU1, STK24, SUMO3, SUZ12, SYNGR2, TAX1BP1, TDG, TFR2, TGFBR2, TMEM14B, TOP2B, TOR1A, TSPO, TTC1, TTC9C, UBE2I, UBOX5, UBQLN1, VCP, VOPP1, WAS, YKT6, YY1, ZBTB43,
ZNF207, ZNF282, ZNF467, ZNF559

Gene list: 14767473-Table3
Study: PMID:14767473
Link: http://genesigdb.org/genesigdb/signaturedetail.jsp?signatureId=14767473-Table3
